Organism: Homo sapiens
Source: Harmonizome dataset Pathway Commons Protein-Protein Interactions
Set type: interacting protein
Association: protein-protein associations from low-throughput or high-throughput protein-protein interaction data
Measurement: association by data aggregation

Genes (306):
AARS2, AASS, ABCB7, ACAD9, ACADVL, ACOT9, AFG3L2, AGGF1, AGK, AGO2, AIFM1, ALDH18A1, ALDH1B1, ALDH1L2, ALDH2, AMBRA1, AP2M1, APBA3, ARB2A, ATAD3A, ATAD3B, ATG9A, ATP5F1A, ATP5F1B, ATP5F1C,
ATP5MG, ATP5PB, ATP5PD, AZI2, C1QBP, CALCOCO2, CCDC191, CDC42BPG, CHCHD1, CIZ1, CLPX, COQ8A, COX4I1, CPT2, CREB3L2, CTTNBP2NL, DAP3, DBT, DCAF7, DDX28, DEFA1, DHX30, DLD, DNAJA3, DYNC1H1,
DYNC1I2, DYNC1LI1, DYNC1LI2, DYNC2I1, DYNC2I2, DYNLL1, DYNLL2, DYNLRB1, ECH1, ECI1, ELAVL1, EML3, ERAL1, ERLIN2, ETFA, FARS2, FASTKD1, FASTKD2, FBXO30, FBXO38, FLAD1, FMR1, FXR2, GADD45GIP1, GLCCI1,
GLDC, GLUD1, GPHN, GRPEL1, GRSF1, GTPBP10, HADHA, HARS2, HDAC2, HDHD5, HK1, HMMR, HNRNPDL, HSD17B10, HSPA1B, HSPA9, HSPD1, IFFO2, IGF2BP2, IKBKE, IMMT, IRF3, ISCA1, KANK1, KANK2,
KARS1, KDM1A, KNSTRN, LETM1, LONP1, LRPPRC, LTF, MALSU1, MASTL, MAVS, MCAT, MCCC2, MCU, ME2, METTL17, MIB1, MMAB, MMUT, MOB4, MORC3, MOV10, MPO, MRM1, MRM3, MRPL1,
MRPL10, MRPL11, MRPL12, MRPL13, MRPL14, MRPL15, MRPL16, MRPL17, MRPL18, MRPL19, MRPL2, MRPL20, MRPL21, MRPL22, MRPL24, MRPL27, MRPL28, MRPL3, MRPL32, MRPL37, MRPL39, MRPL4, MRPL40, MRPL41, MRPL43,
MRPL44, MRPL46, MRPL47, MRPL48, MRPL49, MRPL50, MRPL51, MRPL54, MRPL55, MRPL58, MRPL9, MRPS10, MRPS11, MRPS14, MRPS15, MRPS16, MRPS17, MRPS18A, MRPS18B, MRPS2, MRPS21, MRPS22, MRPS23, MRPS24, MRPS25,
MRPS26, MRPS27, MRPS28, MRPS30, MRPS31, MRPS34, MRPS35, MRPS5, MRPS6, MRPS7, MRPS9, MRRF, MTG1, MTIF2, MTRES1, N4BP1, NDUFA13, NDUFA9, NDUFAF3, NDUFS1, NDUFS2, NDUFS3, NDUFS8, NDUFV1, NEK9,
NGRN, NIPSNAP1, NME4, NOA1, NSUN4, OAT, OPTN, OXA1L, PARS2, PCCB, PDCD10, PDK3, PGAM5, PHB1, PHB2, PIGR, PIP, PMPCA, PMPCB, PNPT1, POLDIP2, POLRMT, PPP2CA, PPP2CB, PPP2R1A,
PRDX4, PRDX5, PRKAR2A, PRORP, PRRC2A, PTCD1, PTCD3, PUS1, PUSL1, PYCR2, RARS2, RBBP5, RBFA, RCC1L, RCOR1, RCOR3, RNF31, RPUSD3, RPUSD4, SACK1D, SARS2, SDHA, SFXN1, SHMT2, SKP1,
SLC25A1, SLC25A10, SLC25A11, SLC25A12, SLC25A13, SLC25A18, SLC25A3, SLC25A4, SLC25A5, SLC25A6, SLIRP, SPAG5, SSBP1, STK25, STOML2, STRIP1, STRN, STRN3, STRN4, SUCLA2, SUPV3L1, TANK, TARS2, TBK1, TBKBP1,
TEFM, TFAM, TFB1M, THNSL1, TIMM21, TLK1, TLK2, TMLHE, TOP1, TP53BP1, TRAF2, TRAF3, TRMT10C, TRPS1, TRUB2, TUFM, TWNK, TXLNA, UBC, UQCRC1, UQCRC2, UQCRFS1, VARS2, VDAC1, VDAC3,
YARS2, YME1L1, ZMYM2, ZMYM3, ZMYM4, ZNF609

Gene list: MTPAP
mitochondrial poly(A) polymerase. The protein encoded by this gene is a member of the DNA polymerase type-B-like family. This enzyme synthesizes the 3' poly(A) tail of mitochondrial transcripts and plays a role in replication-dependent histone mRNA degradation.[provided by RefSeq, Jan 2011] (NCBI Entrez Gene Database, 55149)
Link: http://www.ncbi.nlm.nih.gov/gene/55149
